Gene list: NCI-H226
Species: Homo sapiens
Database: Harmonizome dataset COSMIC Cell Line Gene CNV Profiles
Set type: cell line
Association: gene-cell line associations by copy number variation of gene across cell lines
Measurement: copy number variation by microarray

High copy number (3):
HLA-DRB1, HLA-DRB6, HLA-DRB5

Low copy number (3):
BAP1 PHF7 DNAH1
